Gene list: embryonic development variant WBPhenotype:0000749
Species: Caenorhabditis elegans
Database: WormEnrichr library Phenotypes WormBase 2018
Set type: genes associated with a phenotype

Genes (34):
- abi-1 (SH3 domain-containing protein)
- abtm-1 (ABC transmembrane type-1 domain-containing protein;Iron-sulfur clusters transporter ABCB7, mitochondrial)
- acs-1 (Medium-chain acyl-CoA ligase ACSF2, mitochondrial)
- aph-1 (Gamma-secretase subunit aph-1)
- arx-2 (Actin-related protein 2)
- arx-6 (putative actin-related protein 2/3 complex subunit 4)
- arx-7 (Actin-related protein 2/3 complex subunit 5)
- ccf-1 (CCR4-NOT transcription complex subunit 7)
- ced-9 (Apoptosis regulator ced-9)
- ceh-13 (Homeobox protein ceh-13)
- cki-1 (Cyclin-dependent kinase inhibitor 1)
- emb-24
- emb-5 (Suppressor of Ty 6 homolog)
- emb-9 (Collagen alpha-1(IV) chain)
- epi-1 (Laminin-like protein epi-1)
- evl-20 (ADP-ribosylation factor-like protein 2)
- frk-1 (Fer-related kinase 1)
- gex-2 (Cytoplasmic FMR1-interacting protein homolog)
- inx-3 (Innexin-3)
- kal-1 (WAP-type 'four-disulfide core)
- lam-3 (Laminin subunit alpha lam-3)
- let-502 (Rho-associated protein kinase let-502)
- mex-3 (Growth-regulating factor;K Homology domain-containing protein)
- mex-6 (Zinc finger protein mex-6)
- par-5 (14-3-3 domain-containing protein;14-3-3-like protein 1)
- skn-1 (BZIP domain-containing protein;Protein skinhead-1)
- spe-11 (Spermatocyte protein spe-11)
- spl-1 (Sphingosine-1-phosphate lyase)
- spn-4 (RRM domain-containing protein)
- sqt-3 (Collagen triple helix repeat protein;Cuticle collagen 1)
- src-1 (Tyrosine protein-kinase src-1)
- top-1 (DNA topoisomerase 1)
- xbp-1 (X-box-binding protein 1)
- zyg-11 (Early embryogenesis protein zyg-11)
